Organism: Homo sapiens
Source: miEAA, miRWalk GO mature

microRNAs (99):
hsa-let-7a-5p, hsa-let-7b-5p, hsa-let-7c-5p, hsa-let-7e-5p, hsa-miR-1-3p, hsa-miR-103a-3p, hsa-miR-107, hsa-miR-10a-5p, hsa-miR-1180-3p, hsa-miR-122-5p, hsa-miR-124-3p, hsa-miR-125b-5p, hsa-miR-1260b, hsa-miR-128-3p, hsa-miR-1301-3p, hsa-miR-130b-3p, hsa-miR-130b-5p, hsa-miR-132-3p, hsa-miR-141-3p, hsa-miR-145-5p, hsa-miR-148a-3p, hsa-miR-148b-3p, hsa-miR-149-5p, hsa-miR-150-5p, hsa-miR-155-5p,
hsa-miR-15a-5p, hsa-miR-16-5p, hsa-miR-17-5p, hsa-miR-181a-5p, hsa-miR-182-5p, hsa-miR-185-5p, hsa-miR-186-5p, hsa-miR-18a-3p, hsa-miR-192-5p, hsa-miR-193b-3p, hsa-miR-196a-5p, hsa-miR-196b-5p, hsa-miR-19b-3p, hsa-miR-200a-3p, hsa-miR-200b-3p, hsa-miR-200c-3p, hsa-miR-204-5p, hsa-miR-20a-3p, hsa-miR-20a-5p, hsa-miR-20b-5p, hsa-miR-21-5p, hsa-miR-211-5p, hsa-miR-214-3p, hsa-miR-215-5p, hsa-miR-218-5p,
hsa-miR-221-3p, hsa-miR-222-3p, hsa-miR-223-3p, hsa-miR-224-5p, hsa-miR-23a-3p, hsa-miR-24-3p, hsa-miR-25-3p, hsa-miR-26a-5p, hsa-miR-26b-5p, hsa-miR-30a-5p, hsa-miR-30c-5p, hsa-mir-31, hsa-miR-31-5p, hsa-miR-320a-3p, hsa-miR-320b, hsa-miR-320c, hsa-miR-324-3p, hsa-miR-324-5p, hsa-miR-326, hsa-miR-330-3p, hsa-miR-331-3p, hsa-miR-335-5p, hsa-miR-339-5p, hsa-miR-340-5p, hsa-miR-342-3p,
hsa-miR-34a-5p, hsa-miR-374b-5p, hsa-miR-375-3p, hsa-miR-421, hsa-miR-423-5p, hsa-miR-429, hsa-miR-484, hsa-miR-503-5p, hsa-miR-505-3p, hsa-miR-520h, hsa-miR-590-3p, hsa-miR-615-3p, hsa-miR-7-5p, hsa-miR-708-5p, hsa-miR-877-3p, hsa-miR-877-5p, hsa-miR-9-5p, hsa-miR-92a-1-5p, hsa-miR-92a-3p, hsa-miR-93-5p, hsa-miR-935, hsa-miR-940, hsa-miR-96-5p, hsa-miR-98-5p

microRNA set: GO0030182 neuron differentiation
